embryonic digit morphogenesis
Homo sapiens, Harmonizome dataset GO Biological Process Annotations 2023

The process, occurring in the embryo, by which the anatomical structures of the digit are generated and organized. A digit is one of the terminal divisions of an appendage, such as a finger or toe. (Gene Ontology, GO_0042733)

Link: http://amigo.geneontology.org/amigo/term/GO_0042733
Set type: biological process
Association: gene-biological process associations from curated gene annotations
Measurement: association by literature curation

Genes (18):
- CREBBP (CREB binding lysine acetyltransferase)
- ECE1 (endothelin converting enzyme 1)
- GLI3 (GLI family zinc finger 3)
- HDAC1 (histone deacetylase 1)
- HDAC2 (histone deacetylase 2)
- INTU (inturned planar cell polarity protein)
- MAP3K20 (mitogen-activated protein kinase kinase kinase 20)
- MSX1 (msh homeobox 1)
- NOG (noggin)
- OSR2 (odd-skipped related transciption factor 2)
- OXSR1 (oxidative stress responsive kinase 1)
- SALL1 (spalt like transcription factor 1)
- SHH (sonic hedgehog signaling molecule)
- TBX2 (T-box transcription factor 2)
- TBX3 (T-box transcription factor 3)
- TWIST1 (twist family bHLH transcription factor 1)
- WDPCP (WD repeat containing planar cell polarity effector)
- WNT7A (Wnt family member 7A)
